Organism: Rattus norvegicus
Source: Gene Ontology annotations
Aspect: molecular function
Evidence codes: IEA electronic annotation; ISS sequence or structural similarity

Genes annotated directly (1):
- Aptx (aprataxin): enables, IEA; ISS

GO term: DNA-3'-diphospho-5'-guanosine diphosphatase activity
Catalysis of the reaction: a 3'-end 2'-deoxyribonucleotide-3'-diphospho-5'-guanosine-DNA + H2O = a 3'-end 2'-deoxyribonucleotide 3'-phosphate-DNA + GMP + 2 H+.
Identifier: GO:0120108
Synonyms: DNA-3'pp5'G guanylate hydrolase
Parent terms: is a pyrophosphatase activity
